Relations of Homo sapiens SHC1 in MSigDB transcription factor motif sets, through Pathway Commons

SHC1 has its expression controlled by AHR; ELK1; ETS1; ETS2; ETV7; GABPA; GABPB1; GABPB2; HNF4A; KAT2B; MAZ; NR1H4; NRF1; PAX4; PITX2; SMAD1; SP1 [PMID 33360347]; STAT1; STAT5A; TEAD1.